Organism: Macaca mulatta
Source: Gene Ontology annotations
Aspect: cellular component
Evidence codes: IBA biological aspect of ancestor; IEA electronic annotation; ISS sequence or structural similarity

Genes annotated directly (5):
- ITPR1 (inositol 1,4,5-trisphosphate receptor type 1): part of, IEA
- PPP3CA (protein phosphatase 3 catalytic subunit alpha): part of, IEA
- PPP3CB (protein phosphatase 3 catalytic subunit beta): part of, IBA; IEA; ISS
- PPP3CC (protein phosphatase 3 catalytic subunit gamma): part of, IBA
- PPP3R1 (protein phosphatase 3 regulatory subunit B, alpha): part of, IEA

GO term: calcineurin complex
A heterodimeric calcium ion and calmodulin dependent protein phosphatase composed of catalytic and regulatory subunits; the regulatory subunit is very similar in sequence to calmodulin.
Identifier: GO:0005955
Synonyms: protein phosphatase type 2B complex
Parent terms: is a protein serine/threonine phosphatase complex; is a intracellular protein-containing complex
